Organism: Homo sapiens
Source: Gene Ontology annotations
Aspect: cellular component
Evidence codes: IBA biological aspect of ancestor; IC inferred by curator; IDA direct assay; IEA electronic annotation; IGI genetic interaction; IPI physical interaction; ISS sequence or structural similarity; NAS non-traceable author statement; TAS traceable author statement

Genes annotated directly (13):
- ATP1B3 (ATPase Na+/K+ transporting subunit beta 3): part of, IDA PMID:10636900; IPI with ATP1A4 (part of sperm) PMID:16861705; IDA PMID:19542013; IEA; 1 more
- ATP1B2 (ATPase Na+/K+ transporting subunit beta 2): part of, IDA PMID:10636900; IDA PMID:19542013; IEA; ISS (part of hippocampal astrocyte; part of hippocampal formation; part of membrane; part of astrocyte of the cerebral cortex; part of cerebral cortex); 2 more
- FXYD2 (FXYD domain containing ion transport regulator 2): part of, IPI PMID:35803952; TAS PMID:9048881; ISS (part of kidney outer medulla cell; part of renal medulla); IEA
- ATP1A3 (ATPase Na+/K+ transporting subunit alpha 3): part of, IDA PMID:10636900; IC PMID:15260953; NAS PMID:26224839; IEA
- ATP1A1 (ATPase Na+/K+ transporting subunit alpha 1): part of, IDA PMID:10636900; IGI with UniProtKB:P05027 PMID:18052210; IDA PMID:19542013; TAS PMID:1975705; 8 more
- ATP1B1 (ATPase Na+/K+ transporting subunit beta 1): part of, IDA PMID:10636900; IPI with ATP1A4 (part of sperm) PMID:16861705; IGI with ATP1A2 PMID:18728015; IDA PMID:19542013; 10 more
- ATP1A4 (ATPase Na+/K+ transporting subunit alpha 4): part of, IPI with ATP1B1, ATP1B3 (part of sperm) PMID:16861705; TAS PMID:7809153; IBA; IEA
- ATP4B (ATPase H+/K+ transporting subunit beta): part of, IEA; IBA
- ATP1B4 (ATPase Na+/K+ transporting family member beta 4): part of, IEA
- FXYD1 (FXYD domain containing ion transport regulator 1): part of, NAS PMID:21228272; ISS (part of heart; part of sarcolemma); ISS
- FXYD3 (FXYD domain containing ion transport regulator 3): part of, ISS
- ATP1A2 (ATPase Na+/K+ transporting subunit alpha 2): part of, IDA PMID:10636900; IC PMID:12539047; IGI with UniProtKB:P05027 PMID:18052210; IGI with ATP1B1 PMID:18728015; 5 more
- FXYD4 (FXYD domain containing ion transport regulator 4): part of, IPI PMID:21228272; ISS

GO term: sodium:potassium-exchanging ATPase complex
Sodium:potassium-exchanging ATPases are tetrameric proteins, consisting of two large alpha subunits and two smaller beta subunits. The alpha subunits bear the active site and penetrate the membrane, while the beta subunits carry oligosaccharide groups and face the cell exterior.
Identifier: GO:0005890
Synonyms: sodium/potassium-exchanging ATPase complex
Parent terms: is a cation-transporting ATPase complex; is a plasma membrane protein complex
